Organism: Homo sapiens
Source: MSigDB 2026.2.Hs, GO biological process

Members (14):
ACTL6A ACTR8 ERCC1 ERCC4 INO80 INO80C INO80D NFRKB RTEL1 RUVBL1 RUVBL2 TFPT XRCC1 YY1

Set: GOBP_REGULATION_OF_TELOMERE_MAINTENANCE_IN_RESPONSE_TO_DNA_DAMAGE
regulation of telomere maintenance in response to DNA damage
Exact source: GO:1904505
